orofacial cleft 15
Drosophila melanogaster, Alliance of Genome Resources disease annotations

An orofacial cleft that has material basis in mutation in the DLX4 gene on chromosome 17q21.

Identifier: DOID:0080408
Synonyms: DLX4-RELATED CONDITION; OFC15
Parent terms: is a orofacial cleft
Evidence codes: IEA electronic annotation

Associated genes (1):
- Dll (Distal-less): implicated via orthology, IEA based on DLX4 (Hsa)
